intracellular distribution of mitochondria
Candida parapsilosis CDC317, Gene Ontology annotations

Any process that establishes the spatial arrangement of mitochondria within the cell.

Identifier: GO:0048312
Synonyms: mitochondria positioning within cell; mitochondrion positioning within cell
Parent terms: is a mitochondrion distribution
Aspect: biological process
Evidence codes: IEA electronic annotation

Genes annotated directly (1):
- TUB2 (beta-1 tubulin): acts upstream of or within, IEA
